# SGK3

Organism: Homo sapiens
Source: miEAA, NPInter mature

microRNAs (29):
hsa-miR-1227-3p, hsa-miR-1231, hsa-miR-139-3p, hsa-miR-144-3p, hsa-miR-181a-3p, hsa-miR-181b-5p, hsa-miR-181c-3p, hsa-miR-181d-5p, hsa-miR-2054, hsa-miR-212-5p, hsa-miR-3171, hsa-miR-326, hsa-miR-374a-3p, hsa-miR-374b-3p, hsa-miR-376a-3p, hsa-miR-376b-3p, hsa-miR-378b, hsa-miR-380-3p, hsa-miR-4262, hsa-miR-450b-3p, hsa-miR-506-3p, hsa-miR-520d-3p, hsa-miR-524-3p, hsa-miR-543, hsa-miR-582-3p,
hsa-miR-655-3p, hsa-miR-664a-3p, hsa-miR-889-3p, hsa-miR-92a-1-5p
